Transcription factor: ZNF611 (zinc finger protein 611)
Species: Homo sapiens
Database: ChEA3 tissue library, upper GI
Content: genes co-expressed with the factor in samples of this tissue

Co-expressed genes (300):
ACSL6 NAV3 CCDC125 CDKL5 FRK RP11-586D19.1 ADAMTSL3 KLRD1 ZNF471 TMEM45A DAPK2 ACSM2A IGHVII-30-43 MDM2 TRAPPC3L FSIP2 FAM228B MCF2L2 ZC3H11D INTU LINC00680 ADGRE2 BCAS4 RPS6KA5 KCNB1
PDE3B ZBTB46 SPATA6L SPTLC3 OPA3 REXO1L1P AC079355.1 TMC2 CCDC180 DFFA SMAD2 TTC7B GABPB2 TRIM72 ARHGAP28 LDHAL6CP SSTR2 EPB41L4A LINC02898 FCRL5 TSPAN10 C4orf36 ZNF490 TRMT9B MRNIP
C5AR2 ZBTB8B RP11-286N22.8 AC104389.32 CLN5 ZC3H12B PCDHA4 ORC4 DDHD1 MIPOL1 MPV17L CRACR2A CFLAR TRIM73 REL KLHL33 NMNAT1 LYRM7 EPPIN ATP6V0D2 GNRHR2 LILRB4 TNFRSF13C TPTEP1 SRARP
TBC1D8B MYO15A FAM153B CFAP251 ACOT11 CFAP54 KYNU BLOC1S6 RPAP2 ZNF774 KCNV1 ST8SIA1 SEPTIN14P19 FBXO15 XKR9 WTIP BDH1 WDPCP IKZF3 SLC35E3 SLC25A16 TCAF2 NRBF2P4 TRAV39 NCKAP1L
CACNB4 HINFP ABCC9 AP002962.1 RP11-153M7.3 RBM17P3 UGT2B4 SFT2D2 C14orf180 FGGY GIPR TRIM69 RP11-58E21.1 CFAP69 C2CD3 ZNF280D CYP4F8 GYG2P1 RP11-10O17.1 ZNF891 CHST12 RRN3P3 MX2 ACBD7 TLCD2
ZNF37A SLC25A34 SAG ZNF429 FAM221A GATD1 CYP51A1P3 SLC16A10 CREG2 TMEM212 YIPF4 FTO MISFA TEX13C VPS53 KPNA5 ABRAXAS1 MRPL42 ZNF765 MAB21L3 TFPI APOC1P1 FCAR LIMD1 ZNF66
S100PBP RP1-283E3.4 SEC14L6 IRGQ SCAND2P PHLDB1 RP11-347C12.12 CCDC144A ADAM32 CFAP74 FAM241A DISC1 RPL32P3 TCTN2 EFCAB6 C16orf46 ZSCAN4 PEAK1 TNFRSF9 FFAR2 ZNF566 OPRD1 PDE4DIP PHB1P12 PGBD4
KRT18P35 SLC24A4 GRAMD4P3 LCLAT1 CCR4 RP11-23J18.1 DNAAF10 NOPCHAP1 SLC26A7 RP11-339B9.1 ZNF736 NFX1 RSU1P2 RILPL2 RP11-111M22.2 NUGGC ZNF273 RUNX1T1 ELMO1 LINC02210 ANKRD20A8P GLB1L3 ZNF154 BP-21201H5.1 PARP15
ZNF766 ZNF674 DNAH3 KIR3DX1 RPS7P14 RP11-580J4.1 ZNF587 ZNF844 TAF8 RPL12P16 RP11-749H20.3 ZSCAN30 ZNF44 CYP46A1 GPAA1P2 NXPE3 HELB RPL34P1 LRRC37A THBS4 SYNPO2L CCDC122 GATAD1 ZNF621 RP11-451G4.2
NIFKP4 MTRFR RPL12P23 TMEM247 SHISAL2A RP11-124L9.2 UEVLD SZT2 SPN CCDC169 KLB ASTN2 GOLGA2P5 AC073072.1 SANBR PEX26 AC017081.1 AC017081.3 BLK RP11-570J4.2 ZNF506 KIAA1328 GABRA6 OPHN1 GLB1L
CDKL1 GOLGA8G RPS4XP5 ASB4 NSRP1 ZNF224 ZNF556 SLC6A2 LPAL2 PDE12 PNPT1 PUS7L DELEC1 HNRNPA1P54 ADGRD2 RP11-162A12.3 ZBTB37 ABHD1 C2orf92 GJA8 RP11-96J15.1 AC005255.6 GS1-124K5.2 RP11-395L14.13 PCDHGA6
RP11-62H7.3 AC129778.2 MPLKIP NPM1P4 FITM2 SUZ12P1 LINC03040 GPR137C HLA-DQA1 AL023875.1 AC004813.1 ANKRD45 BEST2 METTL2B EXTL1 SLC35A3 SCIMP L2HGDH ATXN3 AC009299.4 ASB3 SLCO5A1 ZNF716 SOD2 RP11-536C10.3
